Organism: Arabidopsis thaliana
Source: Plant Cistrome DAP-seq (O'Malley et al. 2016) (part 2 of 2)
Assay: DAP-seq on native, methylated leaf genomic DNA
Peaks: 15728
Target rule: peak summit from 1,000 bp upstream to 200 bp downstream of the gene start

Genes with a peak near their start, continued:
AT4G16060, AT4G16070, AT4G16180, AT4G16190, AT4G16220, AT4G16410, AT4G16442, AT4G16444, AT4G16500, AT4G16650, AT4G16748, AT4G16835, AT4G16915, AT4G17085, AT4G17180, AT4G17260, AT4G17360, AT4G17420, AT4G17540, AT4G17616, AT4G17620, AT4G17760, AT4G17765, AT4G17860, AT4G17930,
AT4G17990, AT4G18030, AT4G18330, AT4G18335, AT4G18395, AT4G18460, AT4G18465, AT4G18490, AT4G18530, AT4G18540, AT4G18593, AT4G18630, AT4G18670, AT4G18692, AT4G18920, AT4G18940, AT4G19070, AT4G19191, AT4G19220, AT4G19390, AT4G19420, AT4G19440, AT4G19480, AT4G19770, AT4G19900,
AT4G20000, AT4G20160, AT4G20300, AT4G20330, AT4G20340, AT4G20760, AT4G20770, AT4G20790, AT4G20800, AT4G20920, AT4G21105, AT4G21192, AT4G21240, AT4G21300, AT4G21310, AT4G21520, AT4G21660, AT4G21720, AT4G21740, AT4G21865, AT4G21920, AT4G21926, AT4G22030, AT4G22090, AT4G22165,
AT4G22180, AT4G22190, AT4G22240, AT4G22290, AT4G22350, AT4G22360, AT4G22580, AT4G22592, AT4G22650, AT4G22720, AT4G22750, AT4G22800, AT4G22830, AT4G23000, AT4G23330, AT4G23515, AT4G23540, AT4G23580, AT4G23590, AT4G23770, AT4G23820, AT4G23840, AT4G23895, AT4G23950, AT4G23970,
AT4G24025, AT4G24030, AT4G24090, AT4G24130, AT4G24175, AT4G24231, AT4G24300, AT4G24310, AT4G24330, AT4G24370, AT4G24380, AT4G24550, AT4G24630, AT4G24700, AT4G24805, AT4G24830, AT4G24840, AT4G24860, AT4G25070, AT4G25090, AT4G25210, AT4G25280, AT4G25290, AT4G25300, AT4G25330,
AT4G25386, AT4G25550, AT4G25585, AT4G25770, AT4G25920, AT4G26005, AT4G26010, AT4G26095, AT4G26240, AT4G26310, AT4G26400, AT4G26410, AT4G26450, AT4G26460, AT4G26542, AT4G26675, AT4G26680, AT4G26770, AT4G26790, AT4G26795, AT4G26800, AT4G26860, AT4G26870, AT4G26960, AT4G26965,
AT4G26990, AT4G27350, AT4G27380, AT4G27395, AT4G27400, AT4G27530, AT4G27654, AT4G27745, AT4G27790, AT4G27852, AT4G27885, AT4G27890, AT4G27980, AT4G28000, AT4G28005, AT4G28010, AT4G28020, AT4G28030, AT4G28060, AT4G28070, AT4G28100, AT4G28150, AT4G28162, AT4G28170, AT4G28460,
AT4G28480, AT4G28652, AT4G28670, AT4G28690, AT4G28890, AT4G28990, AT4G29020, AT4G29250, AT4G29260, AT4G29310, AT4G29390, AT4G29400, AT4G29480, AT4G29490, AT4G29520, AT4G29530, AT4G29548, AT4G29550, AT4G29580, AT4G29690, AT4G29700, AT4G29710, AT4G29870, AT4G29890, AT4G30000,
AT4G30010, AT4G30097, AT4G30100, AT4G30230, AT4G30310, AT4G30320, AT4G30390, AT4G30410, AT4G30540, AT4G30600, AT4G30620, AT4G30640, AT4G30680, AT4G30750, AT4G30760, AT4G30840, AT4G30845, AT4G30880, AT4G30900, AT4G30990, AT4G31050, AT4G31075, AT4G31080, AT4G31130, AT4G31170,
AT4G31210, AT4G31280, AT4G31310, AT4G31350, AT4G31360, AT4G31490, AT4G31510, AT4G31520, AT4G31530, AT4G31760, AT4G31790, AT4G31810, AT4G31830, AT4G31930, AT4G32030, AT4G32060, AT4G32130, AT4G32160, AT4G32230, AT4G32265, AT4G32270, AT4G32285, AT4G32510, AT4G32605, AT4G32670,
AT4G32800, AT4G32820, AT4G32900, AT4G32910, AT4G32930, AT4G32960, AT4G32970, AT4G32990, AT4G33100, AT4G33355, AT4G33400, AT4G33440, AT4G33500, AT4G33540, AT4G33560, AT4G33620, AT4G33640, AT4G33670, AT4G33865, AT4G33870, AT4G33930, AT4G33940, AT4G33945, AT4G33970, AT4G33980,
AT4G33985, AT4G34090, AT4G34170, AT4G34310, AT4G34450, AT4G34540, AT4G34630, AT4G34690, AT4G34760, AT4G34840, AT4G34880, AT4G34960, AT4G35030, AT4G35130, AT4G35270, AT4G35295, AT4G35360, AT4G35370, AT4G35380, AT4G35655, AT4G35680, AT4G35710, AT4G35785, AT4G35850, AT4G35880,
AT4G36140, AT4G36150, AT4G36190, AT4G36195, AT4G36210, AT4G36268, AT4G36270, AT4G36390, AT4G36420, AT4G36440, AT4G36530, AT4G36580, AT4G36600, AT4G36635, AT4G36680, AT4G36750, AT4G36790, AT4G36791, AT4G36808, AT4G36860, AT4G36945, AT4G36980, AT4G37022, AT4G37110, AT4G37210,
AT4G37240, AT4G37295, AT4G37409, AT4G37420, AT4G37530, AT4G37660, AT4G38070, AT4G38092, AT4G38150, AT4G38200, AT4G38215, AT4G38225, AT4G38250, AT4G38380, AT4G38480, AT4G38540, AT4G38552, AT4G38560, AT4G38700, AT4G38780, AT4G38790, AT4G38820, AT4G38870, AT4G38932, AT4G38940,
AT4G39130, AT4G39404, AT4G39470, AT4G39550, AT4G39570, AT4G39590, AT4G39600, AT4G39610, AT4G39670, AT4G39672, AT4G39680, AT4G39690, AT4G39720, AT4G39930, AT4G39952, AT5G01120, AT5G01420, AT5G01590, AT5G01610, AT5G01650, AT5G01670, AT5G01710, AT5G01712, AT5G01740, AT5G01760,
AT5G01860, AT5G01881, AT5G01910, AT5G01940, AT5G01970, AT5G01980, AT5G02050, AT5G02060, AT5G02090, AT5G02180, AT5G02220, AT5G02370, AT5G02520, AT5G02570, AT5G02615, AT5G02720, AT5G02730, AT5G02815, AT5G02860, AT5G02890, AT5G02930, AT5G03000, AT5G03010, AT5G03020, AT5G03220,
AT5G03250, AT5G03285, AT5G03360, AT5G03370, AT5G03430, AT5G03460, AT5G03480, AT5G03550, AT5G03560, AT5G03590, AT5G03600, AT5G03820, AT5G03830, AT5G03900, AT5G04000, AT5G04020, AT5G04030, AT5G04047, AT5G04060, AT5G04160, AT5G04170, AT5G04350, AT5G04440, AT5G04600, AT5G04610,
AT5G04710, AT5G04885, AT5G04960, AT5G04970, AT5G05180, AT5G05220, AT5G05230, AT5G05240, AT5G05250, AT5G05300, AT5G05310, AT5G05370, AT5G05420, AT5G05510, AT5G05520, AT5G05670, AT5G05710, AT5G05720, AT5G05750, AT5G05800, AT5G05820, AT5G05900, AT5G05910, AT5G05965, AT5G05985,
AT5G05990, AT5G06060, AT5G06110, AT5G06120, AT5G06180, AT5G06280, AT5G06410, AT5G06450, AT5G06470, AT5G06480, AT5G06540, AT5G06580, AT5G06590, AT5G06660, AT5G06865, AT5G07090, AT5G07135, AT5G07340, AT5G07580, AT5G07620, AT5G07890, AT5G07900, AT5G07950, AT5G07960, AT5G07970,
AT5G08055, AT5G08139, AT5G08240, AT5G08391, AT5G08400, AT5G08415, AT5G08420, AT5G08430, AT5G08450, AT5G08600, AT5G08670, AT5G08680, AT5G08720, AT5G08750, AT5G08770, AT5G08780, AT5G09210, AT5G09310, AT5G09380, AT5G09390, AT5G09430, AT5G09443, AT5G09445, AT5G09450, AT5G09510,
AT5G09540, AT5G09580, AT5G09620, AT5G09655, AT5G09710, AT5G09711, AT5G09720, AT5G09850, AT5G09975, AT5G09976, AT5G09995, AT5G10010, AT5G10070, AT5G10080, AT5G10130, AT5G10160, AT5G10190, AT5G10200, AT5G10290, AT5G10340, AT5G10350, AT5G10605, AT5G10680, AT5G10690, AT5G10695,
AT5G10700, AT5G10710, AT5G10730, AT5G10780, AT5G10900, AT5G10910, AT5G10920, AT5G10960, AT5G10990, AT5G11000, AT5G11280, AT5G11425, AT5G11470, AT5G11490, AT5G11600, AT5G11700, AT5G11710, AT5G11730, AT5G11810, AT5G11880, AT5G11910, AT5G11930, AT5G11970, AT5G11980, AT5G12040,
AT5G12240, AT5G12280, AT5G12350, AT5G12400, AT5G12920, AT5G13030, AT5G13225, AT5G13230, AT5G13240, AT5G13260, AT5G13350, AT5G13380, AT5G13560, AT5G13845, AT5G13920, AT5G13950, AT5G14030, AT5G14050, AT5G14140, AT5G14230, AT5G14240, AT5G14260, AT5G14280, AT5G14430, AT5G14480,
AT5G14530, AT5G14600, AT5G14700, AT5G14710, AT5G14720, AT5G14730, AT5G14850, AT5G14860, AT5G14900, AT5G14910, AT5G14980, AT5G14990, AT5G15060, AT5G15070, AT5G15080, AT5G15140, AT5G15175, AT5G15190, AT5G15220, AT5G15254, AT5G15400, AT5G15480, AT5G15520, AT5G15550, AT5G15815,
AT5G15820, AT5G15870, AT5G15880, AT5G15910, AT5G16060, AT5G16090, AT5G16100, AT5G16160, AT5G16170, AT5G16200, AT5G16210, AT5G16220, AT5G16250, AT5G16280, AT5G16360, AT5G16380, AT5G16410, AT5G16420, AT5G16460, AT5G16520, AT5G16550, AT5G16590, AT5G16640, AT5G16810, AT5G16870,
AT5G17040, AT5G17070, AT5G17090, AT5G17110, AT5G17350, AT5G17500, AT5G17510, AT5G17610, AT5G17750, AT5G17760, AT5G17840, AT5G17847, AT5G17900, AT5G17980, AT5G18037, AT5G18040, AT5G18140, AT5G18150, AT5G18190, AT5G18200, AT5G18210, AT5G18255, AT5G18320, AT5G18340, AT5G18380,
AT5G18390, AT5G18430, AT5G18450, AT5G18490, AT5G18525, AT5G18540, AT5G18790, AT5G18800, AT5G18900, AT5G18910, AT5G19030, AT5G19060, AT5G19070, AT5G19090, AT5G19100, AT5G19230, AT5G19290, AT5G19300, AT5G19440, AT5G19473, AT5G19480, AT5G19510, AT5G19630, AT5G19670, AT5G19700,
AT5G19720, AT5G19830, AT5G19850, AT5G19940, AT5G19950, AT5G19960, AT5G20170, AT5G20180, AT5G20580, AT5G20660, AT5G20740, AT5G20810, AT5G20890, AT5G20950, AT5G21005, AT5G21050, AT5G21080, AT5G21090, AT5G21125, AT5G21378, AT5G21900, AT5G22040, AT5G22190, AT5G22200, AT5G22355,
AT5G22400, AT5G22450, AT5G22480, AT5G22545, AT5G22580, AT5G22680, AT5G22788, AT5G22820, AT5G22930, AT5G23110, AT5G23170, AT5G23330, AT5G23460, AT5G23470, AT5G23480, AT5G23535, AT5G23700, AT5G23820, AT5G24060, AT5G24080, AT5G24318, AT5G24390, AT5G24500, AT5G24830, AT5G24970,
AT5G24980, AT5G25070, AT5G25080, AT5G25230, AT5G25290, AT5G25440, AT5G25500, AT5G25530, AT5G25570, AT5G25580, AT5G25790, AT5G25990, AT5G26110, AT5G26220, AT5G26260, AT5G26300, AT5G26320, AT5G26600, AT5G26617, AT5G26670, AT5G26680, AT5G26800, AT5G26990, AT5G27010, AT5G27020,
AT5G27240, AT5G27370, AT5G27510, AT5G27730, AT5G27860, AT5G27889, AT5G27890, AT5G27970, AT5G27990, AT5G28220, AT5G28740, AT5G32450, AT5G32470, AT5G33300, AT5G34871, AT5G35160, AT5G35180, AT5G35580, AT5G35631, AT5G35640, AT5G35753, AT5G36002, AT5G36900, AT5G36980, AT5G37280,
AT5G37290, AT5G37310, AT5G37351, AT5G37400, AT5G37410, AT5G37420, AT5G37690, AT5G37710, AT5G37870, AT5G37930, AT5G38050, AT5G38060, AT5G38070, AT5G38155, AT5G38212, AT5G38350, AT5G38396, AT5G38400, AT5G38520, AT5G38590, AT5G38820, AT5G38840, AT5G38890, AT5G38990, AT5G39240,
AT5G39330, AT5G39380, AT5G39410, AT5G39535, AT5G39590, AT5G39600, AT5G39895, AT5G40090, AT5G40190, AT5G40250, AT5G40400, AT5G40410, AT5G40490, AT5G40570, AT5G40600, AT5G40660, AT5G40670, AT5G40690, AT5G40880, AT5G41020, AT5G41030, AT5G41071, AT5G41120, AT5G41320, AT5G41350,
AT5G41400, AT5G41420, AT5G41590, AT5G41612, AT5G41640, AT5G41650, AT5G41670, AT5G41675, AT5G41680, AT5G41685, AT5G41800, AT5G41850, AT5G41860, AT5G41992, AT5G42010, AT5G42090, AT5G42140, AT5G42150, AT5G42170, AT5G42220, AT5G42290, AT5G42410, AT5G42570, AT5G42610, AT5G42655,
AT5G42950, AT5G42957, AT5G42960, AT5G43020, AT5G43040, AT5G43140, AT5G43211, AT5G43245, AT5G43310, AT5G43410, AT5G43530, AT5G43660, AT5G43720, AT5G43725, AT5G43730, AT5G43770, AT5G43820, AT5G43822, AT5G43930, AT5G44000, AT5G44080, AT5G44310, AT5G44320, AT5G44330, AT5G44495,
AT5G44500, AT5G44540, AT5G44570, AT5G44940, AT5G45275, AT5G45360, AT5G45410, AT5G45430, AT5G45490, AT5G45580, AT5G45700, AT5G45715, AT5G45730, AT5G45740, AT5G45745, AT5G45910, AT5G45920, AT5G46000, AT5G46595, AT5G46630, AT5G46640, AT5G46650, AT5G46720, AT5G46910, AT5G46990,
AT5G47090, AT5G47180, AT5G47290, AT5G47300, AT5G47306, AT5G47310, AT5G47435, AT5G47460, AT5G47480, AT5G47550, AT5G47590, AT5G47610, AT5G47690, AT5G47830, AT5G47860, AT5G48270, AT5G48340, AT5G48420, AT5G48590, AT5G48630, AT5G48650, AT5G48750, AT5G48800, AT5G49000, AT5G49040,
AT5G49050, AT5G49138, AT5G49170, AT5G49555, AT5G49560, AT5G49600, AT5G49640, AT5G49920, AT5G49945, AT5G49950, AT5G50220, AT5G50230, AT5G50330, AT5G50780, AT5G50900, AT5G51110, AT5G51140, AT5G51150, AT5G51160, AT5G51170, AT5G51190, AT5G51195, AT5G51300, AT5G51440, AT5G51520,
AT5G51530, AT5G51540, AT5G51560, AT5G51590, AT5G51730, AT5G51740, AT5G51795, AT5G51900, AT5G51920, AT5G51980, AT5G52390, AT5G52410, AT5G52420, AT5G52495, AT5G52540, AT5G52550, AT5G52552, AT5G52580, AT5G52620, AT5G52670, AT5G52740, AT5G52901, AT5G52940, AT5G52950, AT5G52980,
AT5G52990, AT5G53220, AT5G53260, AT5G53270, AT5G53310, AT5G53480, AT5G53487, AT5G53592, AT5G53670, AT5G53690, AT5G53700, AT5G53742, AT5G54062, AT5G54090, AT5G54100, AT5G54145, AT5G54148, AT5G54165, AT5G54240, AT5G54375, AT5G54540, AT5G54550, AT5G54560, AT5G54880, AT5G54910,
AT5G54920, AT5G54930, AT5G54950, AT5G54970, AT5G55040, AT5G55045, AT5G55050, AT5G55060, AT5G55131, AT5G55210, AT5G55220, AT5G55350, AT5G55505, AT5G55508, AT5G55670, AT5G55680, AT5G55720, AT5G55830, AT5G55840, AT5G55855, AT5G55860, AT5G55960, AT5G55970, AT5G56120, AT5G56260,
AT5G56369, AT5G56390, AT5G56570, AT5G56670, AT5G56690, AT5G56730, AT5G56745, AT5G56770, AT5G56880, AT5G56900, AT5G56910, AT5G56940, AT5G56990, AT5G57035, AT5G57300, AT5G57400, AT5G57567, AT5G57640, AT5G57700, AT5G57890, AT5G57950, AT5G58000, AT5G58005, AT5G58030, AT5G58100,
AT5G58110, AT5G58210, AT5G58330, AT5G58410, AT5G58450, AT5G58480, AT5G58490, AT5G58620, AT5G58840, AT5G59060, AT5G59240, AT5G59250, AT5G59600, AT5G59610, AT5G59613, AT5G59616, AT5G59650, AT5G59732, AT5G59740, AT5G59945, AT5G59970, AT5G59990, AT5G60000, AT5G60010, AT5G60080,
AT5G60610, AT5G60670, AT5G60700, AT5G60750, AT5G60760, AT5G60800, AT5G60840, AT5G60963, AT5G60964, AT5G60966, AT5G60990, AT5G61050, AT5G61170, AT5G61180, AT5G61300, AT5G61360, AT5G61370, AT5G61412, AT5G61490, AT5G61510, AT5G61620, AT5G61630, AT5G61670, AT5G61680, AT5G61865,
AT5G61940, AT5G61950, AT5G61990, AT5G62060, AT5G62065, AT5G62200, AT5G62240, AT5G62290, AT5G62370, AT5G62570, AT5G62610, AT5G62650, AT5G62840, AT5G63100, AT5G63290, AT5G63300, AT5G63460, AT5G63480, AT5G63550, AT5G63630, AT5G63640, AT5G63690, AT5G63830, AT5G63940, AT5G63952,
AT5G64010, AT5G64090, AT5G64150, AT5G64160, AT5G64380, AT5G64450, AT5G64460, AT5G64480, AT5G64490, AT5G64500, AT5G64541, AT5G64550, AT5G64552, AT5G64600, AT5G64640, AT5G64690, AT5G64730, AT5G64790, AT5G64816, AT5G64830, AT5G64870, AT5G64880, AT5G65005, AT5G65120, AT5G65205,
AT5G65207, AT5G65250, AT5G65260, AT5G65400, AT5G65470, AT5G65490, AT5G65495, AT5G65550, AT5G65560, AT5G65570, AT5G65615, AT5G65687, AT5G65740, AT5G65750, AT5G65820, AT5G65850, AT5G65900, AT5G66120, AT5G66150, AT5G66250, AT5G66270, AT5G66470, AT5G66480, AT5G66558, AT5G66562,
AT5G66564, AT5G66567, AT5G66580, AT5G66660, AT5G66710, AT5G66770, AT5G66780, AT5G66820, AT5G66830, AT5G66840, AT5G66860, AT5G66930, AT5G66960, AT5G66970, AT5G66980, AT5G67010, AT5G67170, AT5G67385, AT5G67411, AT5G67510, AT5G67550, AT5G67630, AT5G67640, AT7SL-1, ATA1,
ATA20, ATAN11, ATARCA, ATATH8, ATB' BETA, AtCDC48B, ATCHX5, ATCHX8, ATCS, ATDAD1, ATE1, ATE2, ATE2F2, ATECP31, ATERDJ2B, ATERDJ3A, ATG18B, ATG2, ATG3, ATG6, ATGP4, ATGRIP, ATH9, ATHXK4, ATK1,
ATK4, AtkdsA1, ATKDSA2, ATKRS-1, ATL43, AtLEA4-1, ATLIG4, ATLP-1, ATM, ATMAP4K ALPHA1, ATMAP65-6, ATMIN7, ATMS1, ATNTH1, ATO, ATOEP16-2, ATP-PRT2, ATPC2, ATPD, ATPI4K ALPHA, AtPOT1a, ATRAD17, ATRBP45C, ATRER1C1, ATS9,
ATSAC1B, ATSERAT3;1, ATSPO11-1, ATSUV3, ATTPPA, ATTRX4, ATVPS33, ATX1, ATXR2, ATXRCC1, ATZW10, AUG5, AUL1, AUR1, AUR2, AVA-P4, AVP1, B160, B70, BAG1, BAG2, BAG5, BAK1, BAM2, BAM4,
BARD1, BBX28, BBX31, BBX9, BCAT-2, BCE2, BCP1, BEN1, BET10, BETA-OHASE 2, BETA-UP, BGAL14, BGAL16, BGAL9, BGLU13, BGLU19, BGLU24, BGLU25, BGLU42, bHLH115, bHLH39, BI1, BIG, BIL4, BIN2,
BIO1, BIOF, BIP2, BLH4, BLH8, BLOS1, BOA, BPC5, BPM3, BPM4, BRCA1, BRCA2B, BRCC36B, BRIZ1, BRM, BRU6, BRXL1, BRXL4, BSK1, BSK10, BSK11, BSK3, BSK9, BT2, BTF3,
BTI3, BUB3.1, BUG22, bZIP16, BZIP25, BZIP28, bZIP4, bZIP42, bZIP43, BZIP49, bZIP68, BZR1, c-NAD-MDH1, C/VIF2, C2, CA2, CAD1, CAK1AT, CALS5, CAM2, CAM3, CAM5, CAMS1, CAND1, Cand7,
CaS, CAT2, CAT5, CAT7, CAT8, CB5-A, CB5-E, CB5LP, CBL, CBL2, CBL3, CBSX4, CBSX5, CCB4, CCMH, CCP2, CCR4, CCT1, CDC20.5, CDC27a, CDC48, CDC6, CDKB1;2, CDKB2;2, CDKC2,
CDKC;1, CDKE;1, CDPK1, CDPK6, CEF, CER9, CES, CESA1, CESA5, CEV1, CGL1, CHLI1, CHR1, CHR11, CHR23, CHR24, CHR4, CHR42, CHX16, CHX17, CHX19, CIB1, CID5, CIP8, CIPK13,
CIPK16, CIPK19, CIPK4, CIPK7, CJD1, CK1, CKA1, CKA2, CKA3, CKB1, ckl5, CKX3, CKX7, CLC-E, CLE10, CLE20, CLE6, CLF, CLH1, CLPB3, CLPB4, CLPP5, CLPP6, CLPS3, CLT1,
CLT2, CLT3, CLUB, CM3, CMPG1, CMT1, CMT3, CNGC16, CNGC18, CNGC7, CNX1, CNX3, CNX7, COAD, COBL1, COL3, COP13, COPT6, COQ3, COR15A, COR413-PM2, COX6B, CPB, CPFTSY, CPI1,
CPISCA, CPK15, CPK16, CPK20, CPL2, CPL3, CPL5, CPN20, Cpn60alpha2, CPNIFS, CPR5, CPSF100, CPSF30, CPSF73-II, CPUORF7, CRCK2, CRF12, CRF3, CRH1, CRK1, CRK24, CRK26, CRK27, CRK31, CRK38,
CRK39, CRR3, CRS1, CRSH, CRT1, CRTISO, CRU3, CRY2, CRY3, CS26, CSD2, CSDP1, CSLB01, CSLD1, CSLD3, CSLD4, CSLE1, CSP3, CSY5, CTC1, CTF7, CUC2, CUE1, CUL2, CUL3,
CXE20, CXIP1, CXIP2, CYCD1;1, CYCD3;2, CYCD7;1, CYCP2;1, CYCP4;2, CYL1, CYP59, CYP702A3, CYP702A8, CYP704A1, CYP705A15, CYP705A21, CYP705A4, CYP709B2, CYP716A1, CYP71B25, CYP76C2, CYP76G1, CYP77A5P, CYP77A6, CYP78A7, CYP82G1,
CYP83A1, CYP83B1, CYP86A4, CYP86A7, CYP94B2, CYP96A1, CYP96A13, CYP98A9, CYS1, CYSB, CYTC-1, D2HGDH, D6PKL2, DABB1, DAC, DAF1, DAG2, DAL1, DAN1, DAR6, DAU2, DAZ1, DBR1, DCL3, DDB1A,
DDB1B, DDB2, DDI1, DEG1, DEG10, DEG13, DEG6, DEG8, DEG9, DEL2, delta-ADR, DET3, DGAT3, DGD1, DGK1, DGK4, DGK7, DGL1, DGS1, DHAR1, DHS1, DHS2, DI19, DIN2, DIN4,
DIS1, DiT1, DJ1C, DL1B, DL1D, DOT1, DOT3, DPB2, DPD1, DPL1, DPMS3, DR4, DRB4, DRIP1, DRL1, DRM3, DRP5A, DRT102, DSEL, DSPTP1, DWA3, DWF5, DYT1, EBF2, EBP,
EBS1, EBS5, EC1.5, ECA4, EDA4, EDA41, EDA5, EDA6, EDE1, EDL1, EDL3, EDS1, EER4, EFS, EGY2, EIF2, EIF2 ALPHA, EIF3G2, EIF4A-III, EIF4E, eIFiso4G2, EIR1, ELF4-L4, ELF9, ELM1,
EMB1006, emb1067, emb1187, EMB1241, emb1417, emb1473, emb1513, EMB1674, EMB1687, EMB1789, EMB1793, EMB2219, EMB2247, EMB2261, EMB2271, EMB2453, EMB2654, EMB2730, emb2731, EMB2753, EMB2754, EMB2757, EMB2765, EMB2770, EMB2773,
EMB2786, EMB2788, EMB2804, EMB2813, EMB2816, EMB3003, EMB3105, EMB3119, EMB3120, EMB3123, EMB3147, EMB93, EML1, EMP1, EMS1, ENGase85B, ENO1, ENOC, ENODL16, ENODL17, ENODL18, ENODL2, ENODL22, ENODL5, ENODL6,
ENODL7, ENT1, EOL1, EPC1, EPS1, ERD3, ERD7, ERF-1, ERF10, ERF13, ERF73, ERO2, ESC, ESP, ESP3, ESP4, ET2, ETFQO, ETG1, ETL1, EULS3, EX2, EXL4, EXO70A3, EXO70B1,
EXO70B2, EXO70H3, EXO84B, EXP3, EXPA13, EXPA17, EXPA7, EXPA9, EXPB3, EYE, F8H, FAC19, FACE2, FAD5, FADA, FAH1, FANCM, FAP1, FAR4, FAS2, FASS, FaTA, FBA1, FBA8, FBL17,
FBS3, FBS4, FBX2, FCA, FCLY, FD4, FdC2, FDM1, FDM5, FER, FER1, FER2, FER3, Fes1B, Fes1C, FEY, FH4, Fh5, FHA2, FHL, FHY1, FIB1, FIB2, FIM1, FIO1,
FIP1[V], FIP2, FIP37, FKBP15-2, FKF1, FLA10, FLA13, FLA15, FLA20, FLA3, FLD, FLU, FMN/FHY, FMO GS-OX4, FMO GS-OX5, FNR1, FOLT1, FPS1, FRA3, FRO1, FRS10, FRS3, FSD3, FT1, FTA,
FTSH12, FTSH6, FTSH8, ftsh9, FTSZ1-1, FUS5, FUS9, FUT12, FVE, FYPP1, G18E, G4, G6PD4, GA2, GA20OX1, GAD2, GAMMA CA1, GAPB, GAPC1, GAPCP-2, GASA5, GATA17, GATL7, GAUT15, GC1,
GCL2, GCN2, GCP2, GDAP1, GDC1, GDI, GDPD2, GEK1, GER1, GER2, GEX3, GG1, GH9A3, GH9B1, GH9B11, GH9B14, GH9B18, GH9C1, GIF3, GIP1, GLCAK, GlcNAc1pUT1, GLDP2, GLIP6, GLN1;4,
GLR2.9, GLY1, GLYI7, GMII, GNA1, GNL1, GolS6, GONST2, GOS11, GPAT3, GPAT8, GPCR, GPDHp, GPP1, GPS1, GPX1, GPX7, GR-RBP6, GR1, GRF12, GRF5, GRF9, GRP16, GRP18, GRP23,
GrxC5, GSA2, GSL04, GSL11, GSTL2, GSTT3, GSTU11, GSTU13, GSTU22, GSTU7, GSTZ1, GTE3, GTE7, GulLO1, GulLO3, GUT15, GYRB1, GYRB3, HA3, HA4, HAE, HAG2, HAM2, HAP2, HB-1,
HB-12, HB20, HB26, HCF107, HCF153, HCF208, HD2B, HDA05, HDA18, HDT4, HEMA3, HEMC, HEXO3, HGO, HGPT, HHP3, HINT4, HIT1, HIT3, HKL1, HKL3, HL, HLL, HMA4, HMA5,
HMGA, HMGB6, HMT2, HOG1, Hop1, HOS15, HOS3-1, HPL1, HPR3, HPY2, HR2, Hrd1B, HSC70-1, HSF1, HSF3, HSFA1E, HSFA3, HSFA7A, HSFB2A, HSP17.6A, HSP17.6II, HSP60-2, HSP70, Hsp89.1, HTA13,
HTA7, HTA8, HTR11, HTR12, HUA2, HVA22K, HXK1, HYD1, HYL1, HYP1, IAA1, IAA14, IAA15, IAA30, IAA5, IAR1, IBM1, IBR1, IBR10, IBS1, ICK5, ICME-LIKE1, ICME-LIKE2, IDH-III, IDH-V,
IDH-VI, IDH2, IGPD, ILL2, IMD3, IMPA-5, IMPA-8, IMPL2, IMS1, INP1, IP5PI, IPP2, IQD22, IQD23, IQD25, IQD27, IRX1, IRX6, ISI1, ISPD, ISPF, ISU1, ISU2, ITPK4, J11,
JAL22, JASON, JAZ10, JAZ12, JAZ5, JMJ14, JMJ18, JMJD5, JOSL, KAB1, KAC2, KAO2, KAPP, KAS III, KASI, KAT1, KAT3, KCO2, KCO6, KCR2, KCS10, KCS14, KEA1, KEA4, KEA6,
KINESIN-12B, KIWI, KNAT4, KNAT7, KOM, KP1, KPHMT1, KTF1, KUP5, KUP7, LACS8, LARP6c, LBA1, LBD11, LBD14, LBD22, LBD31, LBD4, LBD7, LCAT3, LCBK1, LCD, LCL1, LCR10, LCR17,
LCR20, LCR55, LCR6, LCR62, LCR9, LCV1, LD, LDA, LDL1, LDL2, LEC2, LECRKA4.2, LETM1, LFR, LFY, LGT8, LHB1B1, Lhca5, Lhca6, LHCB2.3, LHCB4.1, LHCB4.3, LHCB6, LHT2, LHT7,
LIL3:2, LINC2, LIP1, LIP2, LIS, LKP2, LLG2, LLG3, LOH1, LOI1, LOL2, LOX4, LPA1, LPA2, LPA3, LPA66, LPPbeta, LPPepsilon1, LpxA, LpxB, LRE, LRX2, LRX3, LSD1, LSF1,
LSF2, LSM1B, LSM3A, LSM3B, LSM6B, LSP1, LST8-2, LSU2, LTI30, LTI65, LUT2, LYK4, LYM3, LysoPL2, M10, MAC5A, MAG1, MAGO, MAMI, MAN1, MAN2, MAN7, MAP2A, MAP65-2, MAP65-4,
MAP70-2, MAPKKK13, MAPKKK15, MAPKKK18, MAPKKK19, MAPKKK21, MAPKKK7, MAPR2, MAPR3, MAT3, MBD4, MBD5, MBD6, MBD9, MBF1A, MBF1B, MC1, MC4, MC6, MC8, MCA2, MCC1, MCCA, MCM10, MCM2,
MCM5, MCM6, MCM8, MDAR6, MDP40, MED10A, MED9, MEE18, MEE4, MEE40, MEE48, MEE49, MEE5, MEE51, MEE60, MEE65, MEF1, MEF18, MEF8, MEF8S, MEI1, MEMB11, MENG, MES13, MES15,
MES5, MES6, Mfl1, MGD2, MGL, MGT5, MGT7, MGT9, MHX, MINE1, MIPS2, MIR156c, MIR156h, MIR158b, MIR162a, MIR164b, MIR166g, MIR168b, MIR171c, MIR390a, MIR397a, MIR413, MIR418, MIR447a, MIR824,
MIR844, MIR864, MIR868, MKK10, MKK2, MKP2, ML4, ML5, MLH1, MLO4, MLP423, mMDH1, MMP, MMT, MMZ1, MOD1, MOR1, MORF6, MORF9, MOS11, MOS6, MOS7, MOT1, MPI7, MPK20,
MPK3, MPK4, MPK5, MPK9, MPL1, MRH2, MRL1, MS3, MSD1, mSFC1, MSH3, MSH4, MSH5, MSL6, MSP2, MT2A, MT2B, MTHSC70-2, MTPA2, MTSSB, MUB4, MUB5, MURE, MYA1, MYB1,
MYB101, MYB102, MYB107, MYB109, MYB12, MYB24, MYB30, MYB31, MYB5, MYB67, MYB80, MYB87, MYB97, MYBC1, MYC3, NAC001, NAC005, NAC053, NAC058, NAC062, NAC066, NAC077, NAC082, NAC095, NACA2,
NACA3, NAD-ME1, NADK3, NADP-ME1, NADP-ME3, NAF1, NAP12, NAS1, NAS4, NBR1, NCLPP7, NDB3, NDC1, NDF5, NdhM, NdhS, NdhT, NDPK2, NEF1, NEK3, NERD, NF-YA4, NF-YA6, NF-YA9, NF-YB11,
NF-YB12, NF-YB13, NF-YB2, NF-YB3, NF-YC10, NF-YC13, NF-YC4, NFD3, NFD6, NFU4, NHD1, NHD2, NHX1, NHX8, NIH, NIR1, NLM1, NLP1, NOI, NOL, NOV, NOXY38, NP1, NP3, NPG1,
NPX1, NRAMP3, NRAMP4, NRAMP5, NRPA2, NRPB11, NRPB2, NRPB8B, NRPC1, NRPD1B, NRPD2A, NRPD2B, NRPE5, NRPE7, NS1, NSH4, NSH5, NSN1, NST-K1, NST1, NTH2, NTL9, NTMC2T2.1, NTMC2T4, NTMC2T5.1,
NUDT2, NUDT21, NUDT24, NUDT7, NUDT9, NUDX1, NUDX26, NUFIP, OBE1, OCT4, OEP16-1, OEP37, OEP6, OFP16, OFP9, OGG1, OLEO1, OPT4, OPT5, ORA59, ORC1B, ORC4, OSH1, OTC, OTP81,
OTP85, OTP86, OVA1, OVA2, OWL1, OXA1, OXS2, P40, P4H2, P58IPK, PA200, PAA2, PAB1, PAB4, PAB7, PAI1, PAKRP1, PAL1, PAM68, PAO3, PAP13, PAP16, PAP17, PAP28, PAP6,
PAPS2, PAR1, PARC6, PARP2, PARVUS, PBB2, PBC2, PBD2, PBG1, PCL1, PCME, PCN, PCNA1, PDC2, PDCB3, PDCB4, PDE149, pde191, PDE331, PDE338, PDF1.2, PDF1.4, PDF1B, PDH-E1 ALPHA, PDIL1-2,
PDIL1-4, PDIL1-6, PDLP2, PDLP4, PDLP8, PECT1, PEI1, PELPK2, PEN3, PEPKR2, PERK10, PERK11, PERK14, PERK4, PERK5, PERK7, PEX10, PEX11A, PEX11B, PEX11C, PEX11D, PEX13, PEX3, PEX3-1, PFA-DSP1,
PFA-DSP5, PFI, PFK3, PGK, PGL34, PGM, PGP1, PGPS2, PGR3, PGR5, PGSIP6, PGSIP8, PH1, PHB1, PHB2, PHOS32, PHOT2, PHS1, PHT1;4, PHT3;1, PHT3;2, PHT3;3, PHT4;3, PHYD, PI-4KBETA2,
PIF3, PIMT2, PIN1AT, PIN6, PIP1;5, PIPK10, PIR121, PIRL7, PK3, PKP-ALPHA, PLA2-BETA, PLAT1, PLAT3, PLC8, PLDP2, PLIM2a, PLL5, PLP3a, PLP3b, PLP9, PLS, PMD1, PMDH1, PME1, PMM,
PMP22, PMSR1, PMSR2, PMSR4, PMT5, PNC1, PNM1, PnsB2, POB1, POK, POLD3, POLGAMMA1, POLGAMMA2, POM1, POP1, POP4, PP2-B10, PP2-B8, PP2A-3, PP2A-4, PP2AA3, PP2C5, PP2C74, PP2CA, PP2CG1,
PP5.2, PPa1, PPa5, PPa6, PPC1, PPCK1, PPCK2, PPD1, PPD5, PPL1, PPOX, PPR336, PPT2, PQL3, PR4, PRA1.A2, PRA1.B2, PRA1.B3, PRA1.B4, PRA1.C, PRA1.E, PRA1.F1, PRA1.G1, PRA1.H, PREP1,
PREP2, PRF3, PRF5, PrfB3, PRK4, PRK6, PRMT3, PRMT6, PRMT7, PRORP2, PRP39-2, PRP4, PRP40C, PRPL35, PRR7, PRS3, PS1, PSAF, PSB27, PSBQA, PSBR, PSD2, PSD3, PSF1, PSF2,
PSK2, PSRP6, PTAC13, PTAC2, PTB1, PTF1, PTP1, PUB12, PUB13, PUB9, PUM14, PUM2, PUM22, PUM23, PUM7, PUM8, PUM9, PUMP1, PUP12, PUP18, PUP5, PUR2, PUX1, PUX3, PWP2,
PYL11, PYL5, PYL7, PYM, PYRD, QKY, QQT1, QUA1, QWRF6, QWRF8, QWRF9, RAB11c, RAB18, RAB1C, RAB28, RABA1e, RABA2b, RABA4a, RABA5b, RABA5d, RABA5E, RABB1C, RABC2b, RABE1c, RABH1e,
RACK1B_AT, RACK1C_AT, RAD23B, RAD23C, RAD50, RAD51D, RAD54, RAE1, RALF23, RALFL10, RALFL17, RALFL20, RALFL22, RALFL24, RALFL25, RALFL31, RALFL33, RALFL6, RAN-1, RAN2, RANGAP1, RAP2.6, RAPTOR1, RAPTOR2, RBK2,
RBL3, RBL6, RBP45A, RBP45B, RBP47A, RBR1, RCK, RCN1, RCY1, RD19, RD20, RD26, RDM1, RDUF2, RECQI1, RecQl3, REME1, REN1, REP, RER1B, REV3, RFC1, RFC3, RFNR2, RGP2,
RGTB2, RH1, RHA2A, RHB1A, RHF2A, RHM1, RHM3, RHS12, RHS14, RHS17, RHS18, RIBA3, RIC3, RIC7, RID3, RIE1, RIN13, RIN4, RIP1, RLF, RLK902, RLP2, RLP48, RLP51, RMA3,
RMI1, RMR1, RNR2A, RNS2, ROC1, ROC3, ROP1, ROPGEF1, ROPGEF12, ROPGEF3, ROPGEF9, ROS3, RP2, RPA2, RPE, RPH1, RPK2, RPL18AA, RPL23AA, RPL24, RPL27AB, RPL3B, RPL3P, RPL4, RPS1,
RPS10, RPS17, RPSAb, RPT2b, RPT4A, RRA2, RRF, RRTF1, RS27A, RS2Z32, RS31, RS31a, RSH3, RSR4, RSW3, RSZ21, RTFL11, RTFL12, RTFL15, RTL1, RTL2, RTL3, RTM2, RUB1, RUP2,
RUS6, RWA3, RWA4, S6K2, SAC3B, SAG18, SAMDC, SAP, SAP130b, SAP5, SAR1, SAR3, SARD1, SAUR24, SBI1, SBP1, SCAMP2, SCAMP4, SCAMP5, SCE1, SCL21, SCL28, SCL33, SCO2, SCPL15,
scpl28, scpl42, scpl48, SCPL49, SCRL13, SCRL22, SCY1, SD1-13, SD3, SDE5, SDG14, SDG20, SDG35, SDG37, SDH8, SDHAF2, SDIR1, SDN1, SDP1, SDR3, SDR5, SE, SEC10, SEC15B, SEC6,
SEC8, SECE1, SELT, SEN1, SEOR1, SEP2, SERAT1;1, SERAT3;2, SESA1, SETH2, SFH12, SGA2, SGP2, SGT, SHA, SHD, SHH2, SHI, SHM3, SHM4, SHOC1, SHOT1, SHV2, SHV3, SHW1,
SIG4, SIGF, SIP1, SIP3, SIR, SIRANBP, SK13, SK14, SK19, SK3, SK5, SKIP1, SKIP4, SKIP6, SKL2, SKP1, SKS1, sks13, SKS2, SLAH2, SLD2, SLK2, SLO1, SLP1, SMAP2,
smB, SMP1, SMP2, SMU2, SNC1, SNF7.1, SNF7.2, SNL1, SNOR30, SNRK2.1, SNRK2.10, SNRK2.4, SNRK2.5, SOB3, SOFL2, SOL1, SOS2, SOS5, SOUL-1, SP1L2, SPCH, SPL11, SPL2, SPL8, SPP,
SPPL1, SPPL2, SPS1, SPT, SPX4, SQS1, SR30, SR34a, SR34b, SRF1, SRF4, SRO2, SRO4, SRR1, SRS4, SSP, SSR16, STE14A, STL2P, STP4, STP6, STP7, STY46, STY8, SUA,
SUC2, SULA, SULTR1;1, SULTR3;2, SUMO2, SUMO5, SUS2, SUS4, SUVH4, SVL4, SVR1, SWEET12, SWI2, SWI3B, SWI3C, SWN, SYN1, SYNC3, SYP131, SYP42, SYTA, SYTB, SYTC, TAF12, TAF2,
TAF4, TAF4B, TAFII21, TAP38, TAPX, TBL19, TBL32, TBL38, TBL6, TBL8, TCH2, TCP-1, TCP11, TCP2, TCP8, TCTP, TDP1, TDT, TED7, TEL2, TEM1, TERT, TES, TET12, TET6,
TFIIB, TFIIS, TGA4, TGA6, TGH, THH1, THIC, THM1, THO1, THX, Tic20-I, Tic20-II, Tic20-V, TIC21, Tic22-III, Tic22-IV, TIL1, TIL2, TIM, TIM23-2, TIM44-1, TIM9, TIP1;3, TIP5;1, TIR1,
TLP2, TLP7, TLP8, TMN1, TO2, TOC120, TOC64-V, TOC75-III, TOE2, TOM1, TOM5, TOP1BETA, TOP3A, TOP6B, TOPP1, TOPP7, TOZ, TPL, TPP2, TPPC, TPPF, TPPG, TPPJ, TPR12, TPR3,
TPR5, TPR6, TPS03, TPS11, TPS12, TPST, TRANS11, TRB2, TRFL1, TRM10, TRM14, TRM17, TRM21, TRM27, TRM31, TRM6, TROL, TRP1, TRS120, TRX z, TRX2, TRX5, TRXF1, TSK, TTN1,
TTN9, TUA1, TUA4, TUB1, TUB2, TUF, TXR1, TY1, U1-70K, U11/U12-31K, U1A, U3D, U6-26, U6acat, UBA 2, UBA1A, UBC10, UBC11, UBC14, UBC18, UBC2, UBC32, UBP14, UBP23, UBP24,
UBP27, UBP4, UBP7, UBQ1, UBQ14, UBQ3, UBQ4, UBQ5, UCH1, UCH2, UDG4, UF3GT, UGE2, UGT71B5, UGT71B8, UGT71C2, UGT72E3, UGT74B1, UGT75B2, UGT76E12, UGT84B2, UGT85A2, UGT85A4, UKL2, ULP1D,
UMAMIT1, UMAMIT11, UMAMIT2, UMAMIT40, UMAMIT7, UNE18, UP6, UPL1, UPL4, UPL6, UPL7, UPP, UPS1, UPS2, UTR1, UTR3, UVR3, UXS4, VAL3, VAMP711, VAMP714, VAMP723, VAMP724, VAMP726, VAMP728,
VAP27-1, VDAC2, VDAC4, VEL1, VFB1, VHA-A, VHA-A1, VHA-C3, VHP2;2, VIM5, VIP1, VIP3, VIP5, VIT1, VMA10, VOZ2, VPS2.3, VPS20.2, VPS37-1, VPS45, VPS60.1, VRN5, VSR2, VSR5, VSR6,
VTC4, WAKL2, WDR5a, WDR5b, WEE1, WES1, WHY1, WIN1, WIP3, WLIM2b, WNK10, WNK8, WOX10, WOX11, WOX4, WOX5, WRI4, WRKY18, WRKY29, WRKY35, WRKY43, WRKY47, WRKY51, WRKY62, WRKY66,
WRKY67, WRKY69, WRNEXO, XBCP3, XCT, XERO1, XF1, XIA, XIC, XID, XIE, XIK, XK-2, XLG1, XPB2, XPL1, XRCC2, XRCC4, XRI1, XRN3, XT1, XT2, XTH13, XTH20, XTH8,
XW6, XYL1, XYLT, XYP1, Y14, YCF37, YLMG2, YLS8, YSL5, YSL6, YSL7, YUC2, YUC4, YUC6, ZAT7, ZCF61, ZCW7, ZF2, ZFP5, ZFP8, ZIP11, ZIP9, ZYP1a, ZYP1b

Regulon: LBD2 binding targets
Family: LOBAS2
Product: LOB domain-containing protein 2
GEO sample: GSM1925389
